Compound: FLUNITRAZEPAM
Species: Homo sapiens
Database: DGIdb

Targets (19):
- CYP2C19 (cytochrome P450 family 2 subfamily C member 19): PharmGKB
- CYP3A4 (cytochrome P450 family 3 subfamily A member 4): PharmGKB
- GABRA1 (gamma-aminobutyric acid type A receptor subunit alpha1): modulator, positive modulator; ChEMBL, GuideToPharmacology
- GABRA2 (gamma-aminobutyric acid type A receptor subunit alpha2): modulator, positive modulator; ChEMBL, GuideToPharmacology, TEND, TdgClinicalTrial
- GABRA3 (gamma-aminobutyric acid type A receptor subunit alpha3): modulator, positive modulator; ChEMBL, GuideToPharmacology, TEND, TdgClinicalTrial
- GABRA4 (gamma-aminobutyric acid type A receptor subunit alpha4): positive modulator; ChEMBL, TEND, TdgClinicalTrial
- GABRA5 (gamma-aminobutyric acid type A receptor subunit alpha5): modulator, positive modulator; ChEMBL, GuideToPharmacology, TEND, TdgClinicalTrial
- GABRA6 (gamma-aminobutyric acid type A receptor subunit alpha6): positive modulator; ChEMBL, TEND, TdgClinicalTrial
- GABRB1 (gamma-aminobutyric acid type A receptor subunit beta1): positive modulator; ChEMBL
- GABRB2 (gamma-aminobutyric acid type A receptor subunit beta2): positive modulator; ChEMBL
- GABRB3 (gamma-aminobutyric acid type A receptor subunit beta3): positive modulator; ChEMBL
- GABRD (gamma-aminobutyric acid type A receptor subunit delta): positive modulator; ChEMBL
- GABRE (gamma-aminobutyric acid type A receptor subunit epsilon): positive modulator; ChEMBL
- GABRG1 (gamma-aminobutyric acid type A receptor subunit gamma1): positive modulator; ChEMBL, PharmGKB
- GABRG2 (gamma-aminobutyric acid type A receptor subunit gamma2): positive modulator; ChEMBL
- GABRG3 (gamma-aminobutyric acid type A receptor subunit gamma3): positive modulator; ChEMBL
- GABRP (gamma-aminobutyric acid type A receptor subunit pi): positive modulator; ChEMBL
- GABRQ (gamma-aminobutyric acid type A receptor subunit theta): positive modulator; ChEMBL
- TSPO (translocator protein): TEND, TTD, TdgClinicalTrial
